# aminoacyl-tRNA ligase activity

Organism: Macaca mulatta
Source: Gene Ontology annotations
Aspect: molecular function
Evidence codes: IEA electronic annotation

Catalysis of the formation of aminoacyl-tRNA from ATP, amino acid, and tRNA with the release of diphosphate and AMP.

Genes annotated directly: enables, IEA (38):
- AARS1 (alanyl-tRNA synthetase 1)
- AARS2 (alanyl-tRNA synthetase 2, mitochondrial)
- CARS1 (cysteinyl-tRNA synthetase 1)
- CARS2 (cysteinyl-tRNA synthetase 2, mitochondrial)
- DALRD3 (DALR anticodon binding domain containing 3)
- DARS1 (aspartyl-tRNA synthetase 1)
- DARS2 (aspartyl-tRNA synthetase 2, mitochondrial)
- EARS2 (glutamyl-tRNA synthetase 2, mitochondrial)
- EPRS1 (glutamyl-prolyl-tRNA synthetase 1)
- FARS2 (phenylalanyl-tRNA synthetase 2, mitochondrial)
- FARSA (phenylalanyl-tRNA synthetase subunit alpha)
- GARS1 (glycyl-tRNA synthetase 1)
- HARS1 (histidyl-tRNA synthetase 1)
- IARS1 (isoleucyl-tRNA synthetase 1)
- IARS2 (isoleucyl-tRNA synthetase 2, mitochondrial)
- KARS1 (lysyl-tRNA synthetase 1)
- LARS1 (leucyl-tRNA synthetase 1)
- LARS2 (leucyl-tRNA synthetase 2, mitochondrial)
- LOC712203
- MARS1 (methionyl-tRNA synthetase 1)
- MARS2 (methionyl-tRNA synthetase 2, mitochondrial)
- NARS1 (asparaginyl-tRNA synthetase 1)
- NARS2 (asparaginyl-tRNA synthetase 2, mitochondrial)
- PARS2 (prolyl-tRNA synthetase 2, mitochondrial)
- QARS1 (glutaminyl-tRNA synthetase 1)
- RARS1 (arginyl-tRNA synthetase 1)
- RARS2 (arginyl-tRNA synthetase 2, mitochondrial)
- SARS1 (seryl-tRNA synthetase 1)
- SARS2 (seryl-tRNA synthetase 2, mitochondrial)
- TARS1 (threonyl-tRNA synthetase 1)
- TARS2 (threonyl-tRNA synthetase 2, mitochondrial)
- TARS3 (threonyl-tRNA synthetase 3)
- VARS1 (valyl-tRNA synthetase 1)
- VARS2 (valyl-tRNA synthetase 2, mitochondrial)
- WARS1 (tryptophanyl-tRNA synthetase 1)
- WARS2 (tryptophanyl tRNA synthetase 2, mitochondrial)
- YARS1 (tyrosyl-tRNA synthetase 1)
- YARS2 (tyrosyl-tRNA synthetase 2)

Further genes annotated to more specific terms (3):
- LRRC47 (leucine rich repeat containing 47)
- FARSB (phenylalanyl-tRNA synthetase subunit beta)
- HARS2 (histidyl-tRNA synthetase 2, mitochondrial)

Identifier: GO:0004812
Synonyms: aminoacyl-tRNA synthetase activity
Parent terms: is a ligase activity, forming carbon-oxygen bonds; is a catalytic activity, acting on a tRNA
Child terms with annotated genes: alanine-tRNA ligase activity (3); arginine-tRNA ligase activity (3); aspartate-tRNA ligase activity (2); asparagine-tRNA ligase activity (2); cysteine-tRNA ligase activity (2); glutamate-tRNA ligase activity (2); glutamine-tRNA ligase activity (2); glycine-tRNA ligase activity (1); histidine-tRNA ligase activity (2); isoleucine-tRNA ligase activity (2); leucine-tRNA ligase activity (2); lysine-tRNA ligase activity (1); methionine-tRNA ligase activity (2); phenylalanine-tRNA ligase activity (4); proline-tRNA ligase activity (2); serine-tRNA ligase activity (2); threonine-tRNA ligase activity (3); tryptophan-tRNA ligase activity (2); tyrosine-tRNA ligase activity (2); valine-tRNA ligase activity (2); aspartate-tRNA(Asn) ligase activity (1); glutamate-tRNA(Gln) ligase activity (1); selenocysteine-tRNA ligase activity (1)
